gga-miR-6667-5p
Gallus gallus, miRDB v6.0

Method: targets predicted by MirTarget, scored from 50 to 100; a score above 80 is most likely real

Predicted targets, score 80 to 90 (94):
- LOC423731 (dual specificity phosphatase 13-like)
- CREB3L2 (cAMP responsive element binding protein 3 like 2)
- CDAN1 (codanin 1)
- MAP2K5 (mitogen-activated protein kinase kinase 5)
- SORCS3 (sortilin related VPS10 domain containing receptor 3)
- MED28 (mediator complex subunit 28)
- SAPCD2 (suppressor APC domain containing 2)
- KCNF1 (potassium voltage-gated channel modifier subfamily F member 1)
- RFLNA (refilin A)
- RTN4 (reticulon 4)
- PAG1 (phosphoprotein membrane anchor with glycosphingolipid microdomains 1)
- SPTBN1 (spectrin beta, non-erythrocytic 1)
- IGSF5 (immunoglobulin superfamily member 5)
- DOT1L (DOT1 like histone lysine methyltransferase)
- STX1A (syntaxin 1A)
- C2CD2L (C2CD2 like)
- HDLBP (high density lipoprotein binding protein)
- SLC10A7 (solute carrier family 10 member 7)
- NKIRAS2 (NFKB inhibitor interacting Ras like 2)
- ADRA2B (adrenoceptor alpha 2B)
- FOXA1 (forkhead box A1)
- SPAG6 (sperm associated antigen 6)
- GATSL2 (GATS protein like 2)
- ELFN2 (extracellular leucine rich repeat and fibronectin type III domain containing 2)
- GMDS (GDP-mannose 4,6-dehydratase)
- LOC424109 (alpha-aspartyl dipeptidase)
- MYH9 (myosin, heavy chain 9, non-muscle)
- GLP2R (glucagon-like peptide 2 receptor)
- BMP6 (bone morphogenetic protein 6)
- CD1F (CD1F molecule)
- ACTR2 (ARP2 actin related protein 2)
- PTK2B (protein tyrosine kinase 2 beta)
- USP45 (ubiquitin specific peptidase 45)
- XPO5 (exportin 5)
- BCAS3 (BCAS3, microtubule associated cell migration factor)
- ASB1 (ankyrin repeat and SOCS box containing 1)
- HADH (hydroxyacyl-CoA dehydrogenase)
- AGRN (agrin)
- GABBR2 (gamma-aminobutyric acid type B receptor subunit 2)
- FBXO11 (F-box protein 11)
- YWHAQ (tyrosine 3-monooxygenase/tryptophan 5-monooxygenase activation protein theta)
- MED17 (mediator complex subunit 17)
- IKZF3 (IKAROS family zinc finger 3)
- SVEP1 (sushi, von Willebrand factor type A, EGF and pentraxin domain containing 1)
- KCNQ3 (potassium voltage-gated channel subfamily Q member 3)
- TMEM229B (transmembrane protein 229B)
- DGKA (diacylglycerol kinase alpha)
- FOXE1 (forkhead box E1 (thyroid transcription factor 2))
- PURG (purine rich element binding protein G)
- CGGBP1 (CGG triplet repeat binding protein 1)
- MAU2 (MAU2 sister chromatid cohesion factor)
- PDGFB (platelet derived growth factor subunit B)
- GRIN3B (glutamate ionotropic receptor NMDA type subunit 3B)
- CDIN1 (CDAN1 interacting nuclease 1)
- ATP6V1E1 (ATPase H+ transporting V1 subunit E1)
- RNF152 (ring finger protein 152)
- CLGN (calmegin)
- CREB3L1 (cAMP responsive element binding protein 3 like 1)
- CDC34 (cell division cycle 34, ubiqiutin conjugating enzyme)
- PAPD7 (poly(A) RNA polymerase D7, non-canonical)
- ARHGEF26 (Rho guanine nucleotide exchange factor 26)
- CLDN14 (claudin 14)
- RNF38 (ring finger protein 38)
- KLHL36 (kelch like family member 36)
- DIS3L (DIS3 like exosome 3'-5' exoribonuclease)
- LIMK2 (LIM domain kinase 2)
- B3GAT1 (beta-1,3-glucuronyltransferase 1)
- NFASC (neurofascin)
- NTRK3 (neurotrophic receptor tyrosine kinase 3)
- ADIRF (adipogenesis regulatory factor)
- SLC8A3 (solute carrier family 8 member A3)
- SAXO2 (stabilizer of axonemal microtubules 2)
- RAB3GAP1 (RAB3 GTPase activating protein catalytic subunit 1)
- PDAP1 (PDGFA associated protein 1)
- MAP3K13 (mitogen-activated protein kinase kinase kinase 13)
- LARP1 (La ribonucleoprotein domain family member 1)
- LMF1 (lipase maturation factor 1)
- NAA60 (N-alpha-acetyltransferase 60, NatF catalytic subunit)
- SLC19A2 (solute carrier family 19 member 2)
- FSD2 (fibronectin type III and SPRY domain containing 2)
- PRIM2 (primase (DNA) subunit 2)
- BPTF (bromodomain PHD finger transcription factor)
- DAAM2 (dishevelled associated activator of morphogenesis 2)
- EFHC1 (EF-hand domain containing 1)
- UCHL5 (ubiquitin C-terminal hydrolase L5)
- SH2B1 (SH2B adaptor protein 1)
- DCUN1D1 (defective in cullin neddylation 1 domain containing 1)
- UBASH3B (ubiquitin associated and SH3 domain containing B)
- POLRMT (RNA polymerase mitochondrial)
- XPR1 (xenotropic and polytropic retrovirus receptor 1)
- BPIFB2 (BPI fold containing family B member 2)
- PAX7 (paired box 7)
- NR6A1 (nuclear receptor subfamily 6 group A member 1)
- RPS6KA2 (ribosomal protein S6 kinase A2)

Predicted targets, score 90 to 100 (34):
ACP2, AFTPH, ARHGAP33, BLCAP, CCDC88B, DUSP27, ERBB4, GINS3, GNAO1, HOXD13, HS1BP3, MAPK1IP1L, MBNL3, MICALL1, MOGAT2, ONECUT2, PLAGL2, PLEKHD1, PRKAR1B, PTPRT, RGS8, RXRA, SLC22A13L, SLC36A1, SLC7A14,
SOGA1, SOX10, SUSD6, SYT2, TFAP2A, TTC9, UCN3, XKR6, ZNF703

Transcript models since retired from RefSeq, score 80 or more (108):
- XM_015294043
- XM_015290457
- XM_015292625
- XM_015274852
- XM_015275217
- XM_015296788
- XM_015287588
- XM_015296004
- XM_015287332
- XM_015278255
- XM_015278743
- XM_015276104
- XM_015290451
- XM_004946993
- XM_015299500
- XM_015283741
- XM_015301230
- XM_015299501
- XM_015288541
- XM_015288299
- XM_015278248
- XM_015297923
- XM_015296828
- XM_004939934
- XM_015299503
- XM_015275220
- XM_015288333
- XM_004946986
- XM_015282854
- XM_015286135
- XM_015285223
- XM_015294148
- XM_004940942
- XM_015299519
- XM_015287594
- XM_004935841
- XM_015285221
- XM_015298006
- XM_003641070
- XM_004946111
- XM_004940944
- XM_015291982
- XM_015286014
- XM_015294808
- XM_015285305
- XM_015294149
- XM_015278253
- XM_003642478
- XM_015275218
- XM_015290453
- XM_015280450
- XM_421181
- XM_015288343
- XM_015290455
- XM_015278951
- XM_015299502
- XM_015300400
- XM_015294643
- XM_015283801
- XM_417344
- XM_015296784
- XM_015283803
- XM_015297840
- XM_015292626
- XM_015297927
- XM_015278246
- XM_015296458
- XM_015288338
- XM_015290534
- XM_015275846
- XM_015290456
- XM_015276526
- XM_015288813
- XM_015285220
- XM_015286013
- XM_004943818
- XM_015280480
- XM_015287333
- XM_015278247
- XM_015275365
- XM_004944269
- XM_015290450
- XM_015296829
- XM_004946990
- XM_015296316
- XM_015297928
- XM_015278254
- XM_015281665
- XM_015299505
- XM_015296786
- XM_015287325
- XM_004944270
- XM_015300399
- XM_015297926
- XM_015287334
- XM_015287331
- XM_015290449
- XM_015282958
- NM_001012585
- XM_015275222
- XM_015278245
- XM_004939933
- XM_015296783
- XM_015283742
- XM_015278249
- XM_015296785
- XM_004935380
- XM_015275221
